Compound: BMS 189961
Species: Homo sapiens
Database: Probes & Drugs

Targets (4):
- RARG (retinoic acid receptor gamma): biochemical pActivity 6.28; cellular pActivity 7.29
- CYP26A1 (cytochrome P450 family 26 subfamily A member 1): biochemical pActivity 4.83
- RARB (retinoic acid receptor beta): cellular pActivity 5.78
- CYP3A4 (cytochrome P450 family 3 subfamily A member 4): biochemical pActivity 4.41
